GOCC_SERINE_TYPE_PEPTIDASE_COMPLEX
Mus musculus, MSigDB 2026.2.Mm, GO cellular component

serine-type peptidase complex

Exact source: GO:1905286

Members (28):
Spcs2, Cfi, Fcnb, Arxes1, F11, Proc, Mbl2, Masp2, Thbd, Htra2, Plaur, Cfh, Sec11a, Plau, F2, Masp1, Fcna, Spcs1, Cfhr4, F7, Sec11c, Arxes2, C3, Immp1l, F3,
F10, Immp2l, Spcs3
